GO term: cyclin/CDK positive transcription elongation factor complex
Species: Bos taurus
Database: Gene Ontology annotations
Description: A transcription elongation factor complex that facilitates the transition from abortive to productive elongation by phosphorylating the CTD domain of the large subunit of DNA-directed RNA polymerase II, holoenzyme. Contains a cyclin and a cyclin-dependent protein kinase catalytic subunit.
Identifier: GO:0008024
Parent terms: is a transcription elongation factor complex; is a nuclear cyclin-dependent protein kinase holoenzyme complex; is a carboxy-terminal domain protein kinase complex
Child terms with annotated genes: P-TEFb complex (2)
Aspect: cellular component
Evidence codes: IBA biological aspect of ancestor; IEA electronic annotation; ISS sequence or structural similarity

Genes annotated directly (7):
- SNW1 (SNW domain containing 1): colocalizes with, ISS; IEA
- CDK12 (cyclin dependent kinase 12): part of, IBA
- CCNT1 (cyclin T1): part of, ISS; IBA; IEA
- CDK13 (cyclin dependent kinase 13): part of, IBA
- CCNT2 (cyclin T2): part of, IEA
- RB1 (RB transcriptional corepressor 1): colocalizes with, IEA
- CDK9 (cyclin dependent kinase 9): part of, IEA; ISS
